Organism: Homo sapiens
Source: Comparative Toxicogenomics Database

Marker or mechanism genes (4):
- EWSR1 (EWS RNA binding protein 1): PMID 16646077, 26214589, 27006472
- FLI1 (Fli-1 proto-oncogene, ETS transcription factor): PMID 11772151, 16646077, 26214589
- CIZ1 (CDKN1A interacting zinc finger protein 1): PMID 17508423
- EGR2 (early growth response 2): PMID 26214589

Disease: Sarcoma, Ewing
Identifier: MESH:D012512
